Gene list: Talus
Species: Homo sapiens
Database: Enrichr library Jensen TISSUES
Set type: genes or proteins expressed in a tissue or cell type
Resource: http://tissues.jensenlab.org/

Genes (42):
HCK, TARS1, FKBP3, PLA2G7, F2, PDZD7, SIK1, ADIPOQ, BRD4, MRAP, MYBPC1, BLOC1S2, RBM8A, ETV3, CARD16, APOB, CFL1, ZNF618, TNF, CA6, CFAP126, IL6, IL1B, SECISBP2, KANTR,
ANKLE2, SAMHD1, PMP22, COG2, LAX1, INS, ASPSCR1, AHSG, WHRN, ACE, ALB, ANKLE1, CRP, BCKDHA, SMU1, CST3, CAPN15
